non-canonical Wnt signaling pathway
Sus scrofa, Gene Ontology annotations

A type of Wnt signaling pathway in which Wnt binding to its receptor on the surface of a target cell results in the by propagation of the molecular signals via effectors other than beta-catenin.

Identifier: GO:0035567
Synonyms: beta-catenin-independent Wnt receptor signaling pathway; non-canonical Wnt receptor signaling pathway; non-canonical Wnt receptor signalling pathway; non-canonical Wnt-activated signaling pathway
Parent terms: is a Wnt signaling pathway
Child terms with annotated genes: Wnt signaling pathway, calcium modulating pathway (2); Wnt signaling pathway, planar cell polarity pathway (8)
Aspect: biological process
Evidence codes: IBA biological aspect of ancestor; IEA electronic annotation

Genes annotated directly (3):
- FZD10 (frizzled class receptor 10): involved in, IBA; IEA
- FZD6 (frizzled class receptor 6): involved in, IBA; IEA
- FZD7 (frizzled class receptor 7): involved in, IBA; IEA

Genes annotated directly: involved in, IEA (6):
CCDC88C DVL2 DVL3 TIAM1 WNT3A WNT9B

Genes annotated directly: involved in, IBA (11):
FZD1, FZD3, FZD9, FZD2, ME3, SFRP1, SFRP2, SFRP5, SFRP4, FRZB, FZD8

Further genes annotated to more specific terms (6):
DVL1, PRICKLE1, RYK, VANGL2, WNT5A, WNT7A
